TMEM18-DT
Homo sapiens, Enrichr library lncHUB lncRNA Co-Expression

Set type: genes whose expression correlates most with the named gene across public RNA-seq samples
Resource: https://amp.pharm.mssm.edu/lnchub/

Genes (100):
ACP1 ACTR1B AHCY ALKBH7 ANAPC11 ARMC6 BOLA3 C15orf61 CCDC142 CCDC71 CHCHD3 CHCHD5 CLPP COPE COX7A2L COX8A CTU1 CUTA CYC1 DMAC1 DNPH1 DUS3L EEF1B2 EIF3F EIPR1
EXOSC4 FAU H2AC25 HACL2 HIGD2A HTRA2 IDH3G INO80B MLST8 MRPL22 MRPL43 MRPL53 MRPS18A MRPS2 MRPS24 MRPS34 MYG1 NDUFA11 NDUFA7 NHP2 NOA1 NOB1 NOP16 NPM3 OST4
PARS2 PCGF1 POLR2I POLR2L PRMT1 PTRHD1 RITA1 RPL10A RPL17 RPL18A RPL26L1 RPL37A RPL41 RPL7A RPL8 RPLP0 RPP25L RPS10 RPS10-NUDT3 RPS14 RPS15 RPS18 RPS2 RPS26 RPS5
RPUSD2 SDHAF4 SIVA1 SLC25A6 SMIM26 SNHG32 TATDN1 THG1L TMEM161A TMEM18 TMEM187 TMEM258 TPGS1 TRAPPC5 UFSP1 VPS51 WDR24 ZBTB45 ZNF414 ZNF511 ZNF581 ZNF653 ZNF771 ZNF837 ZP3
